# prostaglandin D2 11-ketoreductase activity (GO:0036131)

Organism: Homo sapiens
Source: miEAA, GO Annotations indirect mature

microRNAs (2):
hsa-miR-155-5p hsa-miR-98-5p
